# PD179279

Organism: Homo sapiens
Source: Probes & Drugs

Targets (14):
- CHRNB3 (cholinergic receptor nicotinic beta 3 subunit): biochemical pActivity 5.88
- CHRNA3 (cholinergic receptor nicotinic alpha 3 subunit): biochemical pActivity 5.88
- CHRNA6 (cholinergic receptor nicotinic alpha 6 subunit): biochemical pActivity 5.88
- CHRNA7 (cholinergic receptor nicotinic alpha 7 subunit): biochemical pActivity 5.88
- SLC6A4 (solute carrier family 6 member 4): biochemical pActivity 4.72
- CHRNA4 (cholinergic receptor nicotinic alpha 4 subunit): biochemical pActivity 5.88
- CHRNA5 (cholinergic receptor nicotinic alpha 5 subunit): biochemical pActivity 5.88
- CHRNA9 (cholinergic receptor nicotinic alpha 9 subunit): biochemical pActivity 5.88
- SLC6A3 (solute carrier family 6 member 3): biochemical pActivity 6.96
- CHRNB4 (cholinergic receptor nicotinic beta 4 subunit): biochemical pActivity 5.88
- CHRNA2 (cholinergic receptor nicotinic alpha 2 subunit): biochemical pActivity 5.88
- CHRNA10 (cholinergic receptor nicotinic alpha 10 subunit): biochemical pActivity 5.88
- CHRNB2 (cholinergic receptor nicotinic beta 2 subunit): biochemical pActivity 5.88
- SLC18A2 (solute carrier family 18 member A2): biochemical pActivity 5.22
